Organism: Homo sapiens
Source: DSigDB
Evidence: approved drug, ChEMBL activity

Targets (36):
- SYK (spleen associated tyrosine kinase): Ki 199.53 nM
- PTK6 (protein tyrosine kinase 6): Ki 5.01 nM
- DYRK3 (dual specificity tyrosine phosphorylation regulated kinase 3): Ki 1258.93 nM
- AXL (AXL receptor tyrosine kinase): Ki 1995.26 nM
- MAP3K10 (mitogen-activated protein kinase kinase kinase 10): Ki 2511.89 nM
- FGFR3 (fibroblast growth factor receptor 3): Ki 1258.93 nM
- LIMK1 (LIM domain kinase 1): Ki 251.19 nM
- MAP2K2 (mitogen-activated protein kinase kinase 2): Ki 1584.89 nM
- PLK4 (polo like kinase 4): Ki 1995.26 nM
- TNK2 (tyrosine kinase non receptor 2): Ki 2.51 nM
- MAP3K20 (mitogen-activated protein kinase kinase kinase 20): Ki 50.12 nM
- SLK (STE20 like kinase): Ki 630.96 nM
- ERBB2 (erb-b2 receptor tyrosine kinase 2): Ki 158.49 nM
- ERBB4 (erb-b2 receptor tyrosine kinase 4): Ki 39.81 nM
- MAP2K1 (mitogen-activated protein kinase kinase 1): Ki 630.96 nM
- ACVR1 (activin A receptor type 1): Ki 79.43 nM
- FGFR1 (fibroblast growth factor receptor 1): Ki 1995.26 nM
- SMAD3 (SMAD family member 3): Potency 1258.9 nM
- FES (FES proto-oncogene, tyrosine kinase): Ki 1995.26 nM
- AURKB (aurora kinase B): Ki 1258.93 nM
- KDR (kinase insert domain receptor): Ki 1258.93 nM
- MAPK14 (mitogen-activated protein kinase 14): Ki 31.62 nM
- MAP4K5 (mitogen-activated protein kinase kinase kinase kinase 5): Ki 15.85 nM
- JAK2 (Janus kinase 2): Ki 1258.93 nM
- EPHA2 (EPH receptor A2): Ki 3.98 nM
- SRC (SRC proto-oncogene, non-receptor tyrosine kinase)
- TEC (tec protein tyrosine kinase)
- GMNN (geminin DNA replication inhibitor): Potency 18837.5 nM; Potency 16788.9 nM
- BTK (Bruton tyrosine kinase)
- PDGFRA (platelet derived growth factor receptor alpha): Ki 10.0 nM
- SRMS (src-related kinase lacking C-terminal regulatory tyrosine and N-terminal myristylation sites): Ki 0.631 nM
- PKN2 (protein kinase N2): Ki 5011.87 nM
- PDGFRB (platelet derived growth factor receptor beta): Ki 1.26 nM
- IRAK4 (interleukin 1 receptor associated kinase 4): Ki 5011.87 nM
- TAOK1 (TAO kinase 1): Ki 1000.0 nM
- HCK (HCK proto-oncogene, Src family tyrosine kinase): Ki 0.316 nM

Compound: Dasatinib
